GO term: glomerular basement membrane development
Species: Homo sapiens
Database: Gene Ontology annotations
Description: The process whose specific outcome is the progression of the glomerular basement membrane over time, from its formation to the mature structure. The glomerular basement membrane is the basal laminal portion of the glomerulus which performs the actual filtration.
Identifier: GO:0032836
Parent terms: is a extracellular matrix organization; is a anatomical structure development; part of glomerulus development
Aspect: biological process
Evidence codes: IBA biological aspect of ancestor; IEA electronic annotation; IEP expression pattern; IMP mutant phenotype; ISS sequence or structural similarity

Genes annotated directly (4):
- COL4A4 (collagen type IV alpha 4 chain): involved in, IMP PMID:17942953; IMP PMID:19675380; IBA
- MPV17 (mitochondrial inner membrane protein MPV17): involved in, ISS
- NPHS1 (NPHS1 adhesion molecule, nephrin): involved in, IEP PMID:17464107
- WT1 (WT1 transcription factor): involved in, IMP PMID:19205749

Genes annotated directly: involved in, ISS; IEA (4):
COL4A3, MYO1E, SULF1, SULF2
